3-methylglutaconic aciduria with deafness, encephalopathy, and Leigh-like syndrome
Homo sapiens, GenCC gene-disease validity submissions

Identifier: MONDO:0013875

Genes (1):
- SERAC1 (serine active site containing 1): strong (autosomal recessive, Labcorp Genetics (formerly Invitae)) PMID:22683713 PMID:23707711; supportive (autosomal recessive, Orphanet) PMID:22683713; strong (autosomal recessive, PanelApp Australia) PMID:24741715 PMID:29205472; definitive (autosomal recessive, G2P) PMID:23707711 PMID:27186703
